Organism: Homo sapiens
Source: miEAA, GO Annotations indirect mature

microRNAs (31):
- hsa-miR-5683
- hsa-miR-8064
- hsa-miR-9500
- hsa-miR-202-3p
- hsa-miR-3153
- hsa-miR-98-5p
- hsa-let-7b-5p
- hsa-let-7g-5p
- hsa-miR-6739-5p
- hsa-miR-6077
- hsa-miR-4500
- hsa-miR-206
- hsa-miR-335-5p
- hsa-miR-4699-3p
- hsa-let-7d-5p
- hsa-miR-6783-5p
- hsa-miR-8485
- hsa-miR-4458
- hsa-miR-711
- hsa-miR-34a-5p
- hsa-let-7c-5p
- hsa-miR-4524b-3p
- hsa-miR-7162-3p
- hsa-let-7e-5p
- hsa-miR-6733-5p
- hsa-let-7a-5p
- hsa-miR-7-5p
- hsa-miR-4678
- hsa-let-7f-5p
- hsa-miR-26b-5p
- hsa-let-7i-5p

microRNA set: clathrin-sculpted glutamate transport vesicle membrane (GO:0060203)
